regulation of phosphate transport
Homo sapiens, miEAA, miRPathDB GO Biological process mature

microRNAs (2):
hsa-miR-214-3p hsa-miR-33a-5p
